intraventricular block
Mus musculus, Mouse Genome Informatics, Mammalian Phenotype annotations of single-gene genotypes

absent or delayed conduction within the ventricular conducting system or in the ventricular myocardium

Identifier: MP:0010560
Synonyms: IVB
Parent terms: is a heart block
Child terms with annotated genes: bundle branch block (74)

Genes whose perturbation gives this phenotype (1):
- Hopx (HOP homeobox): Hopx<tm1.1Joe>/Hopx<tm1.1Joe> PMID:15790958

Further genes annotated to more specific terms (73):
- Asxl2 (ASXL transcriptional regulator 2)
- Calm1 (calmodulin 1)
- Cap2 (cyclase associated actin cytoskeleton regulatory protein 2)
- Chrdl1 (chordin-like 1)
- Cpd (carboxypeptidase D)
- Dmd (dystrophin, muscular dystrophy)
- Dsg2 (desmoglein 2)
- Dsp (desmoplakin)
- Dusp11 (dual specificity phosphatase 11 (RNA/RNP complex 1-interacting))
- Esrrg (estrogen-related receptor gamma)
- Eva1a (eva-1 homolog A, regulator of programmed cell death)
- Fam13b (family with sequence similarity 13, member B)
- Fbrsl1 (fibrosin-like 1)
- Fbxo42 (F-box protein 42)
- Fnip1 (folliculin interacting protein 1)
- Foxo3 (forkhead box O3)
- Gatm (glycine amidinotransferase (L-arginine:glycine amidinotransferase))
- Gba1 (glucosylceramidase beta 1)
- Gde1 (glycerophosphodiester phosphodiesterase 1)
- Gja1 (gap junction protein, alpha 1)
- Gja5 (gap junction protein, alpha 5)
- Gria2 (glutamate receptor, ionotropic, AMPA2 (alpha 2))
- Gsk3a (glycogen synthase kinase 3 alpha)
- Hif1an (hypoxia-inducible factor 1, alpha subunit inhibitor)
- Homer2 (homer scaffolding protein 2)
- Idua (iduronidase, alpha-L)
- Il25 (interleukin 25)
- Ing5 (inhibitor of growth family, member 5)
- Ino80 (INO80 complex subunit)
- Irx3 (Iroquois related homeobox 3)
- Kcnq1 (potassium voltage-gated channel, subfamily Q, member 1)
- Klf16 (Kruppel-like transcription factor 16)
- Ldb3 (LIM domain binding 3)
- Lemd2 (LEM domain containing 2)
- Lep (leptin)
- Lmna (lamin A)
- Mir1a-2 (microRNA 1a-2)
- Mto1 (mitochondrial tRNA translation optimization 1)
- Mxd4 (Max dimerization protein 4)
- Mylk3 (myosin light chain kinase 3)
- Nalf1 (NALCN channel auxiliary factor 1)
- Nkx2-5 (NK2 homeobox 5)
- Nos1ap (nitric oxide synthase 1 (neuronal) adaptor protein)
- Npy2r (neuropeptide Y receptor Y2)
- Nsun5 (NOL1/NOP2/Sun domain family, member 5)
- Ntf5 (neurotrophin 5)
- Park7 (Parkinson disease (autosomal recessive, early onset) 7)
- Pcdhb9 (protocadherin beta 9)
- Pcm1 (pericentriolar material 1)
- Pierce2 (piercer of microtubule wall 2)
- Pitx2 (paired-like homeodomain transcription factor 2)
- Plce1 (phospholipase C, epsilon 1)
- Psd3 (pleckstrin and Sec7 domain containing 3)
- Rangrf (RAN guanine nucleotide release factor)
- Rbm20 (RNA binding motif protein 20)
- Rras (RAS oncogene related)
- Scn1a (sodium channel, voltage-gated, type I, alpha)
- Scn5a (sodium channel, voltage-gated, type V, alpha)
- Scube3 (signal peptide, CUB domain, EGF-like 3)
- Setd2 (SET domain containing 2)
- Slc41a2 (solute carrier family 41, member 2)
- Smim20 (small integral membrane protein 20)
- Svep1 (sushi, von Willebrand factor type A, EGF and pentraxin domain containing 1)
- Syne1 (spectrin repeat containing, nuclear envelope 1)
- Tbx3 (T-box 3)
- Tbx5 (T-box 5)
- Tcea2 (transcription elongation factor A (SII), 2)
- Thra (thyroid hormone receptor alpha)
- Trmt1 (tRNA methyltransferase 1)
- Usp35 (ubiquitin specific peptidase 35)
- Vcl (vinculin)
- Vegfa (vascular endothelial growth factor A)
- Zfp280d (zinc finger protein 280D)
